Organism: Mus musculus
Source: Alliance of Genome Resources curated wild-type expression
Aspect: anatomical structure

Genes expressed here (32):
- Cast (calpastatin): (TS28, immunohistochemistry) PMID:19683220; (TS27, immunohistochemistry) PMID:19683220
- Itm2a (integral membrane protein 2A): (TS24, RNA in situ) PMID:25079563; (TS23, RNA in situ) PMID:25079563
- Capn2 (calpain 2): (TS28, immunohistochemistry) PMID:19683220; (TS27, immunohistochemistry) PMID:19683220
- Limk2 (LIM domain kinase 2): (TS22, RNA in situ) PMID:27588418
- Ncam1 (neural cell adhesion molecule 1): (TS21, RNA in situ) PMID:12489161
- Capn1 (calpain 1): (TS28, immunohistochemistry) PMID:19683220; (TS27, immunohistochemistry) PMID:19683220
- Vegfa (vascular endothelial growth factor A): (TS22, knock-in reporter) PMID:10433823
- Csnk2b (casein kinase 2, beta polypeptide): (TS23, RNA in situ) PMID:8184654; (TS23, immunohistochemistry) PMID:8184654
- Cyp26a1 (cytochrome P450, family 26, subfamily a, polypeptide 1): (TS22, RNA in situ) PMID:11744378
- Mir141 (microRNA 141): (TS24, RNA in situ) PMID:20102707
- Csnk2a1 (casein kinase 2, alpha 1 polypeptide): (TS26, immunohistochemistry) PMID:8184654; (TS26, RNA in situ) PMID:8184654; 2 more
- Mir31 (microRNA 31): (TS24, RNA in situ) PMID:20102707
- Postn (periostin, osteoblast specific factor): (TS26, RNA in situ) PMID:15042709; (TS24, RNA in situ) PMID:15042709
- Rapgef5 (Rap guanine nucleotide exchange factor (GEF) 5): (TS22, RNA in situ) PMID:31163262; (TS23, RNA in situ) PMID:31163262; 2 more
- Hmga2 (high mobility group AT-hook 2): (TS21, immunohistochemistry) PMID:30654938
- Rarg (retinoic acid receptor, gamma): (TS23, RNA in situ) PMID:1353971
- Nbn (nibrin): (TS22, RNA in situ) PMID:10915761
- Etv1 (ets variant 1): (TS23, RNA in situ) PMID:9285689
- Dkk1 (dickkopf WNT signaling pathway inhibitor 1): (TS27, RNA in situ) PMID:15759274
- Tmsb4x (thymosin, beta 4, X chromosome): (TS25, immunohistochemistry) PMID:22344518; (TS24, RNA in situ) PMID:24623079; 1 more
- Etv5 (ets variant 5): (TS23, RNA in situ) PMID:9285689
- Dkk2 (dickkopf WNT signaling pathway inhibitor 2): (TS27, RNA in situ) PMID:15759274
- Tspyl2 (TSPY-like 2): (TS24, immunohistochemistry) PMID:12619135
- Msx1 (msh homeobox 1): (TS23, RNA in situ) PMID:1353971
- Mir875 (microRNA 875): (TS24, RNA in situ) PMID:20102707
- Ctnnb1 (catenin beta 1): (TS27, immunohistochemistry) PMID:30658984; (TS26, immunohistochemistry) PMID:30658984
- Sox9 (SRY (sex determining region Y)-box 9): (TS26, immunohistochemistry) PMID:30658984; (TS27, immunohistochemistry) PMID:30658984
- Tgfbr1 (transforming growth factor, beta receptor I): (TS21, immunohistochemistry) PMID:7641785
- Sox2 (SRY (sex determining region Y)-box 2): (TS23, immunohistochemistry) PMID:26846112; (TS26, immunohistochemistry) PMID:30658984; 2 more
- Mir140 (microRNA 140): (TS24, RNA in situ) PMID:20102707
- Jag1 (jagged 1): (TS22, RNA in situ) PMID:12167404; (TS21, RNA in situ) PMID:12167404
- Amelx (amelogenin, X-linked): (TS21, immunohistochemistry) PMID:19097165; (TS23, immunohistochemistry) PMID:19097165

Further genes annotated to more specific terms (49):
- Smoc2 (SPARC related modular calcium binding 2)
- Nid1 (nidogen 1)
- Lama3 (laminin, alpha 3)
- Col4a5 (collagen, type IV, alpha 5)
- Map2k1 (mitogen-activated protein kinase kinase 1)
- Hspg2 (perlecan (heparan sulfate proteoglycan 2))
- Irf6 (interferon regulatory factor 6)
- Vwa1 (von Willebrand factor A domain containing 1)
- Tjp2 (tight junction protein 2)
- Col18a1 (collagen, type XVIII, alpha 1)
- Papln (papilin, proteoglycan-like sulfated glycoprotein)
- Lama5 (laminin, alpha 5)
- Lamc1 (laminin, gamma 1)
- Ntn1 (netrin 1)
- Gas1 (growth arrest specific 1)
- Lamc3 (laminin gamma 3)
- Nid2 (nidogen 2)
- Lamb3 (laminin, beta 3)
- Tjp1 (tight junction protein 1)
- Lamb2 (laminin, beta 2)
- Npnt (nephronectin)
- Cdh1 (cadherin 1)
- Frem1 (Fras1 related extracellular matrix protein 1)
- Perp (PERP, TP53 apoptosis effector)
- Rarb (retinoic acid receptor, beta)
- Rogdi (rogdi homolog)
- Smoc1 (SPARC related modular calcium binding 1)
- Evc2 (EvC ciliary complex subunit 2)
- Vwc2 (von Willebrand factor C domain containing 2)
- Egfl6 (EGF-like-domain, multiple 6)
- Becn1 (beclin 1, autophagy related)
- Col4a1 (collagen, type IV, alpha 1)
- Col4a2 (collagen, type IV, alpha 2)
- Arnt (aryl hydrocarbon receptor nuclear translocator)
- Fras1 (Fraser extracellular matrix complex subunit 1)
- Crabp1 (cellular retinoic acid binding protein I)
- Lamc2 (laminin, gamma 2)
- Agrn (agrin)
- Bmp7 (bone morphogenetic protein 7)
- Col4a6 (collagen, type IV, alpha 6)
- Lamb1 (laminin B1)
- Dusp6 (dual specificity phosphatase 6)
- Lama2 (laminin, alpha 2)
- Bmp2 (bone morphogenetic protein 2)
- Rell2 (RELT-like 2)
- Pitx2 (paired-like homeodomain transcription factor 2)
- Ntn4 (netrin 4)
- Nfkbia (nuclear factor of kappa light polypeptide gene enhancer in B cells inhibitor, alpha)
- Eda (ectodysplasin-A)

Structure: dental lamina
Identifier: EMAPA:32902
Parent terms: part of tooth epithelium
Child terms with annotated genes: upper jaw tooth dental lamina (4); lower jaw tooth dental lamina (38); molar dental lamina (54); incisor dental lamina (6)
